# Unverricht-Lundborg Syndrome

Organism: Homo sapiens
Source: DisGeNET, all sources
Class: Disease or Syndrome

Score 0.3 or more (3):
CSTB SCARB2 PRICKLE1

Score below 0.1, mostly text-mined (53):
KCTD7 ASAH1 GOSR2 PFKL EPM2A BSCL2 EJM2 AIRE ARSA BCL2 CACNA1A CHRNA4 COL6A2 CST3 GSTA1 GSTT1 HPE1 HRES1 ITGB2 KCNC1 KCNQ2 KCNQ3 LCN2 LMNA LY6E
MECP2 NEU1 SERPINI1 PRNP PWP2 ATXN2 SCN1A SMN1 SMN2 SNAP25 STX5 TFF1 TRAPPC10 U2AF1 CDK5R1 SEC22B BET1 TPPP PADI4 SACS TMED9 CLN6 TBC1D24 LSM2 TMPRSS3
CARS2 DHX40 LMNB2

UMLS: C0751785
